# sterol biosynthetic process

Organism: Dictyostelium discoideum
Source: Gene Ontology annotations
Aspect: biological process
Evidence codes: IBA biological aspect of ancestor; IEA electronic annotation; ISS sequence or structural similarity; TAS traceable author statement

The chemical reactions and pathways resulting in the formation of sterols, steroids with one or more hydroxyl groups and a hydrocarbon side-chain in the molecule.

Genes annotated directly (6):
- cas1 (cycloartenol synthase): involved in, TAS PMID:10783001
- DDB_G0267448 (erg4/erg24 family protein): involved in, IEA; IBA
- ebp (hypothetical protein): acts upstream of or within, ISS | involved in, IBA
- erg24 (Delta-sterol reductase): involved in, IEA
- smt1 (hypothetical protein): involved in, IBA; IEA
- sqle (squalene epoxidase): involved in, IEA; IBA

Genes annotated directly: involved in, IBA (6):
- hmgA (hmg CoA reductase A)
- DDB_G0279611 (sterol desaturase family protein)
- DDB_G0270946 (C-4 methyl sterol oxidase)
- DDB_G0275359 (hypothetical protein)
- hmgB (hmg CoA reductase B)
- DDB_G0269788 (C-4 methyl sterol oxidase)

Further genes annotated to more specific terms (4):
- DDB_G0271544 (acetoacetyl-CoA thiolase)
- erg2 (C-8 sterol isomerase)
- fdfT (farnesyl-diphosphate farnesyltransferase)
- mvd (diphosphomevalonate decarboxylase)

Identifier: GO:0016126
Synonyms: sterol anabolism; sterol biosynthesis; sterol formation; sterol synthesis
Parent terms: is a steroid biosynthetic process; is a sterol metabolic process
Child terms with annotated genes: cholesterol biosynthetic process (4); ergosterol biosynthetic process (3)
